Phenotype: resistance to chemicals: increased (epoxiconazole)
Species: Saccharomyces cerevisiae S288C
Database: Saccharomyces Genome Database phenotype annotations
Parent terms: is a resistance to chemicals: increased

Genes whose perturbation gives this phenotype (76):
- RPS26B (40S ribosomal protein eS26 RPS26B): null, homozygous diploid, competitive growth, resistant at the IC50 concentration of epoxiconazole relative to wt PMID:32919014
- YPS7 (putative aspartic endopeptidase): null, homozygous diploid, competitive growth, resistant at the IC50 concentration of epoxiconazole relative to wt PMID:32919014
- MDM20 (Mdm20p): null, homozygous diploid, competitive growth, resistant at the IC50 concentration of epoxiconazole relative to wt PMID:32919014
- KAP120 (karyopherin KAP120): null, homozygous diploid, competitive growth, resistant at the IC50 concentration of epoxiconazole relative to wt PMID:32919014
- RPN13 (proteasome regulatory particle lid subunit RPN13): null, homozygous diploid, competitive growth, resistant at the IC50 concentration of epoxiconazole relative to wt PMID:32919014
- YNL198C: null, homozygous diploid, competitive growth, resistant at the IC20 concentration of epoxiconazole relative to wt PMID:32919014
- YOL050C: null, homozygous diploid, competitive growth, resistant at the IC50 concentration of epoxiconazole relative to wt PMID:32919014
- VPS3 (CORVET complex subunit VPS3): null, homozygous diploid, competitive growth, resistant at the IC50 concentration of epoxiconazole relative to wt PMID:32919014
- VSB1 (Vsb1p): null, homozygous diploid, competitive growth, resistant at the IC50 concentration of epoxiconazole relative to wt PMID:32919014
- FET3 (ferroxidase FET3): null, homozygous diploid, competitive growth, resistant at the IC50 concentration of epoxiconazole relative to wt PMID:32919014
- UBP14 (ubiquitin-specific protease UBP14): null, homozygous diploid, competitive growth, resistant at the IC50 concentration of epoxiconazole relative to wt PMID:32919014
- ENP1 (snoRNA-binding rRNA-processing protein ENP1): null, heterozygous diploid, competitive growth, resistant at the IC50 concentration of epoxiconazole relative to wt PMID:32919014
- YGR064W: null, homozygous diploid, competitive growth, resistant at the IC50 concentration of epoxiconazole relative to wt PMID:32919014
- RPL43A (60S ribosomal protein eL43 RPL43A): null, homozygous diploid, competitive growth, resistant at the IC50 concentration of epoxiconazole relative to wt PMID:32919014
- YCK3 (casein kinase YCK3): null, homozygous diploid, competitive growth, resistant at the IC50 concentration of epoxiconazole relative to wt PMID:32919014
- MYG1 (Myg1p): null, homozygous diploid, competitive growth, resistant at the IC50 concentration of epoxiconazole relative to wt PMID:32919014
- DFP3 (DUP240 family protein): null, homozygous diploid, competitive growth, resistant at the IC20 concentration of epoxiconazole relative to wt PMID:32919014
- NOP12 (rRNA-processing protein NOP12): null, homozygous diploid, competitive growth, resistant at the IC50 concentration of epoxiconazole relative to wt PMID:32919014
- TUM1 (thiosulfate sulfurtransferase): null, homozygous diploid, competitive growth, resistant at the IC50 concentration of epoxiconazole relative to wt PMID:32919014
- RSA1 (Rsa1p): null, homozygous diploid, competitive growth, resistant at the IC50 concentration of epoxiconazole relative to wt PMID:32919014
- FTR1 (high-affinity iron permease FTR1): null, homozygous diploid, competitive growth, resistant at the IC20 concentration of epoxiconazole relative to wt PMID:32919014
- RPS4B (40S ribosomal protein eS4 RPS4B): null, homozygous diploid, competitive growth, resistant at the IC50 concentration of epoxiconazole relative to wt PMID:32919014
- RPS0A (40S ribosomal protein uS2 RPS0A): null, homozygous diploid, competitive growth, resistant at the IC50 concentration of epoxiconazole relative to wt PMID:32919014
- RCI37 (Rci37p): null, homozygous diploid, competitive growth, resistant at the IC50 concentration of epoxiconazole relative to wt PMID:32919014
- FSF1 (Fsf1p): null, homozygous diploid, competitive growth, resistant at the IC50 concentration of epoxiconazole relative to wt PMID:32919014
- NPR2 (nitrogen permease regulating protein NPR2): null, homozygous diploid, competitive growth, resistant at the IC20 concentration of epoxiconazole relative to wt PMID:32919014
- PKH1 (serine/threonine protein kinase PKH1): null, homozygous diploid, competitive growth, resistant at the IC50 concentration of epoxiconazole relative to wt PMID:32919014
- RPS23A (40S ribosomal protein uS12 RPS23A): null, homozygous diploid, competitive growth, resistant at the IC50 concentration of epoxiconazole relative to wt PMID:32919014
- COG6 (Golgi transport complex subunit COG6): null, homozygous diploid, competitive growth, resistant at the IC50 concentration of epoxiconazole relative to wt PMID:32919014
- YMR193C-A: null, homozygous diploid, competitive growth, resistant at the IC20 concentration of epoxiconazole relative to wt PMID:32919014
- UBI4 (ubiquitin): null, homozygous diploid, competitive growth, resistant at the IC20 concentration of epoxiconazole relative to wt PMID:32919014
- MPC2 (mitochondrial pyruvate carrier): null, homozygous diploid, competitive growth, resistant at the IC50 concentration of epoxiconazole relative to wt PMID:32919014
- IOC3 (Ioc3p): null, homozygous diploid, competitive growth, resistant at the IC50 concentration of epoxiconazole relative to wt PMID:32919014
- ACB1 (long-chain fatty acid transporter ACB1): null, homozygous diploid, competitive growth, resistant at the IC50 concentration of epoxiconazole relative to wt PMID:32919014
- CKA2 (casein kinase 2 catalytic subunit CKA2): null, homozygous diploid, competitive growth, resistant at the IC50 concentration of epoxiconazole relative to wt PMID:32919014
- CGI121 (Cgi121p): null, homozygous diploid, competitive growth, resistant at the IC50 concentration of epoxiconazole relative to wt PMID:32919014
- YDR269C: null, homozygous diploid, competitive growth, resistant at the IC50 concentration of epoxiconazole relative to wt PMID:32919014
- VPS74 (Vps74p): null, homozygous diploid, competitive growth, resistant at the IC50 concentration of epoxiconazole relative to wt PMID:32919014
- SSM4 (E3 ubiquitin-protein ligase SSM4): null, homozygous diploid, competitive growth, resistant at the IC50 concentration of epoxiconazole relative to wt PMID:32919014
- RTG1 (Rtg1p): null, homozygous diploid, competitive growth, resistant at the IC50 concentration of epoxiconazole relative to wt PMID:32919014
- ITR1 (myo-inositol transporter ITR1): null, classical genetics, YNB PMID:34903049
- PHO80 (Pho80p): null, homozygous diploid, competitive growth, resistant at the IC50 concentration of epoxiconazole relative to wt PMID:32919014
- YAR1 (Yar1p): null, homozygous diploid, competitive growth, resistant at the IC50 concentration of epoxiconazole relative to wt PMID:32919014
- VTS1 (Vts1p): null, homozygous diploid, competitive growth, resistant at the IC50 concentration of epoxiconazole relative to wt PMID:32919014
- RPL19B (60S ribosomal protein eL19 RPL19B): null, homozygous diploid, competitive growth, resistant at the IC20 concentration of epoxiconazole relative to wt PMID:32919014
- GEF1 (Gef1p): null, homozygous diploid, competitive growth, resistant at the IC20 concentration of epoxiconazole relative to wt PMID:32919014
- RPL24B (60S ribosomal protein eL24 RPL24B): null, homozygous diploid, competitive growth, resistant at the IC20 concentration of epoxiconazole relative to wt PMID:32919014
- POP2 (CCR4-NOT core DEDD family RNase subunit POP2): null, homozygous diploid, competitive growth, resistant at the IC20 concentration of epoxiconazole relative to wt PMID:32919014
- RPL17B (60S ribosomal protein uL22 RPL17B): null, homozygous diploid, competitive growth, resistant at the IC20 concentration of epoxiconazole relative to wt PMID:32919014
- HCR1 (translation initiation factor eIF3 core subunit j): null, homozygous diploid, competitive growth, resistant at the IC50 concentration of epoxiconazole relative to wt PMID:32919014
- URA1 (dihydroorotate dehydrogenase): null, homozygous diploid, competitive growth, resistant at the IC20 concentration of epoxiconazole relative to wt PMID:32919014
- ELO2 (fatty acid elongase ELO2): null, homozygous diploid, competitive growth, resistant at the IC50 concentration of epoxiconazole relative to wt PMID:32919014
- REC104 (Rec104p): null, homozygous diploid, competitive growth, resistant at the IC50 concentration of epoxiconazole relative to wt PMID:32919014
- FYV1 (Dubious open reading frame; unlikely to encode a functional protein, based on available experimental and comparative sequence data; not conserved in closely related Saccharomyces species; mutation decreases survival upon exposure to K1 killer toxin): null, homozygous diploid, competitive growth, resistant at the IC50 concentration of epoxiconazole relative to wt PMID:32919014
- HSP78 (chaperone ATPase HSP78): null, homozygous diploid, competitive growth, resistant at the IC50 concentration of epoxiconazole relative to wt PMID:32919014
- SRP40 (Srp40p): null, homozygous diploid, competitive growth, resistant at the IC50 concentration of epoxiconazole relative to wt PMID:32919014
- YNL226W: null, homozygous diploid, competitive growth, resistant at the IC50 concentration of epoxiconazole relative to wt PMID:32919014
- RPL24A (60S ribosomal protein eL24 RPL24A): null, homozygous diploid, competitive growth, resistant at the IC50 concentration of epoxiconazole relative to wt PMID:32919014
- RTG3 (Rtg3p): null, homozygous diploid, competitive growth, resistant at the IC50 concentration of epoxiconazole relative to wt PMID:32919014
- NCS6 (Ncs6p): null, homozygous diploid, competitive growth, resistant at the IC50 concentration of epoxiconazole relative to wt PMID:32919014
- RPS17B (40S ribosomal protein eS17 RPS17B): null, homozygous diploid, competitive growth, resistant at the IC50 concentration of epoxiconazole relative to wt PMID:32919014
- YBL100C: null, homozygous diploid, competitive growth, resistant at the IC50 concentration of epoxiconazole relative to wt PMID:32919014
- PIB2 (Pib2p): null, homozygous diploid, competitive growth, resistant at the IC50 concentration of epoxiconazole relative to wt PMID:32919014
- RPL36A (60S ribosomal protein eL36 RPL36A): null, homozygous diploid, competitive growth, resistant at the IC20 concentration of epoxiconazole relative to wt PMID:32919014
- TCO89 (Tco89p): null, homozygous diploid, competitive growth, resistant at the IC50 concentration of epoxiconazole relative to wt PMID:32919014
- SCD6 (Scd6p): null, homozygous diploid, competitive growth, resistant at the IC50 concentration of epoxiconazole relative to wt PMID:32919014
- YLR402W: null, homozygous diploid, competitive growth, resistant at the IC20 concentration of epoxiconazole relative to wt PMID:32919014
- ASI2 (Asi2p): null, homozygous diploid, competitive growth, resistant at the IC50 concentration of epoxiconazole relative to wt PMID:32919014
- UBP6 (ubiquitin-specific protease UBP6): null, homozygous diploid, competitive growth, resistant at the IC50 concentration of epoxiconazole relative to wt PMID:32919014
- HPM1 (protein-histidine N-methyltransferase): null, homozygous diploid, competitive growth, resistant at the IC50 concentration of epoxiconazole relative to wt PMID:32919014
- OPI11 (Dubious open reading frame; unlikely to encode a functional protein, based on available experimental and comparative sequence data; largely overlaps verified gene RPL43A/YPR043W; deletion confers sensitivity to GSAO): null, homozygous diploid, competitive growth, resistant at the IC50 concentration of epoxiconazole relative to wt PMID:32919014
- GPP1 (glycerol-1-phosphatase GPP1): null, homozygous diploid, competitive growth, resistant at the IC50 concentration of epoxiconazole relative to wt PMID:32919014
- GAG1 (Gag1p): null, homozygous diploid, competitive growth, resistant at the IC50 concentration of epoxiconazole relative to wt PMID:32919014
- BEM4 (Bem4p): null, homozygous diploid, competitive growth, resistant at the IC50 concentration of epoxiconazole relative to wt PMID:32919014
- PPZ1 (salt homeostasis regulator): null, homozygous diploid, competitive growth, resistant at the IC50 concentration of epoxiconazole relative to wt PMID:32919014
- LCL1 (Lcl1p): null, homozygous diploid, competitive growth, resistant at the IC50 concentration of epoxiconazole relative to wt PMID:32919014
